Organism: Homo sapiens
Source: miEAA, NPInter mature

microRNAs (46):
- hsa-miR-1197
- hsa-miR-1244
- hsa-miR-1253
- hsa-miR-125b-5p
- hsa-miR-132-3p
- hsa-miR-155-3p
- hsa-miR-15b-3p
- hsa-miR-16-1-3p
- hsa-miR-181a-3p
- hsa-miR-181b-5p
- hsa-miR-181c-3p
- hsa-miR-181d-5p
- hsa-miR-183-3p
- hsa-miR-199a-3p
- hsa-miR-199b-3p
- hsa-miR-19a-3p
- hsa-miR-19b-1-5p
- hsa-miR-202-3p
- hsa-miR-203a-3p
- hsa-miR-212-5p
- hsa-miR-26a-2-3p
- hsa-miR-26b-3p
- hsa-miR-27b-3p
- hsa-miR-369-3p
- hsa-miR-374a-3p
- hsa-miR-376a-3p
- hsa-miR-376b-3p
- hsa-miR-379-3p
- hsa-miR-382-3p
- hsa-miR-425-3p
- hsa-miR-4262
- hsa-miR-4274
- hsa-miR-466
- hsa-miR-493-3p
- hsa-miR-496
- hsa-miR-511-5p
- hsa-miR-518d-3p
- hsa-miR-518e-3p
- hsa-miR-518f-3p
- hsa-miR-519a-3p
- hsa-miR-519b-3p
- hsa-miR-519c-3p
- hsa-miR-520c-3p
- hsa-miR-522-3p
- hsa-miR-523-3p
- hsa-miR-526a-5p

microRNA set: USP8
